Regulator: MAFB (MAF bZIP transcription factor B)
Species: Homo sapiens
Database: RegNetwork

Targets (3):
- CCND2 (cyclin D2)
- JUN (Jun proto-oncogene, AP-1 transcription factor subunit)
- MAFB (MAF bZIP transcription factor B)
